proteasome localization
Mus musculus, Gene Ontology annotations

Any process in which the proteasome is transported to, or maintained in, a specific location.

Identifier: GO:0031144
Synonyms: establishment and maintenance of proteasome localization; proteasome localisation
Parent terms: is a protein-containing complex localization
Aspect: biological process
Evidence codes: IEA electronic annotation; ISO sequence orthology; ISS sequence or structural similarity

Genes annotated directly (2):
- Ipo9 (importin 9): involved in, ISS; ISO
- Akirin2 (akirin 2): involved in, ISS; IEA; ISO
